regulation of behavioral fear response
Macaca mulatta, Gene Ontology annotations

Any process that modulates the frequency, rate or extent of behavioral fear response.

Identifier: GO:2000822
Synonyms: regulation of behavioural fear response
Parent terms: is a regulation of defense response; is a regulation of behavior; is a regulation of fear response
Regulates: regulates behavioral fear response
Child terms with annotated genes: positive regulation of behavioral fear response (3)
Aspect: biological process
Evidence codes: IEA electronic annotation

Genes annotated directly (2):
- APOE (apolipoprotein E): involved in, IEA
- SHANK3 (SH3 and multiple ankyrin repeat domains 3): involved in, IEA

Further genes annotated to more specific terms (3):
- DRD2 (dopamine receptor D2)
- GRP (gastrin releasing peptide)
- GRPR (gastrin releasing peptide receptor)
